# intellectual developmental disorder with ocular anomalies and distinctive facial features

Organism: Mus musculus
Source: Alliance of Genome Resources disease annotations
Evidence codes: IEA electronic annotation

A syndromic intellectual disability that is characterized by global developmental delay, mildly impaired intellectual development, ophthalmologic anomalies, microcephaly or relative microcephaly, hearing loss, and characteristic facial features, and that has material basis in heterozygous mutation in the MTSS2 gene on chromosome 16q22.

Associated genes (2):
- Mtss2 (MTSS I-BAR domain containing 2): implicated via orthology, IEA based on MTSS2 (Hsa), mim (Dme)
- Mtss1 (MTSS I-BAR domain containing 1): implicated via orthology, IEA based on mim (Dme)

Identifier: DOID:0081301
Synonyms: IDDOF; MTSS2-related neurodevelopmental disorder
Parent terms: is a autosomal dominant disease; is a syndromic intellectual disability; is a Facies; is a Eye Abnormalities
